# PMC9675452-jciinsight-7-162101-s237.xlsx-DEGs-Rh AF Term-v-Pre Up

Organism: Homo sapiens
Source: Enrichr library Rummagene signatures
Set type: gene sets mined from supplementary tables of open-access papers
Resource: https://rummagene.com/

Labelled up (1760):
ABCB6, ABCF1, ABHD10, ABHD12, ABL1, ABR, ACAA1, ACAA2, ACACA, ACAD10, ACADVL, ACIN1, ACOT6, ACSL1, ACSS2, ACTB, ACTG1, ACTN1, ACTR1A, ACTR2, ACTR3, ACTR8, ACYP2, ADAR, ADD1,
ADGRE2, ADGRE5, ADIPOR1, ADIPOR2, ADK, ADM, ADSS2, AEBP2, AGFG2, AGO4, AGTPBP1, AHCYL1, AHRR, AHSA1, AK2, AKIP1, AKIRIN1, AKIRIN2, AKR1B1, AKT1, AKT2, ALDH1A3, ALDOA, ALG2, ALKBH5,
ALOX5AP, ALPK3, ALS2, AMBRA1, AMFR, ANKRD13A, ANKRD13C, ANPEP, ANXA11, ANXA4, ANXA5, AP1B1, AP1G1, AP1G2, AP1S1, AP2A1, AP2A2, AP2B1, AP2M1, AP2S1, AP3M1, APEH, APLP2, APOBEC3B, APOBEC3D,
APOBEC3F, APOBEC3G, APOBEC3H, APOC1, APOL1, APOL2, AQP5, ARCN1, ARF3, ARF4, ARF6, ARG2, ARGLU1, ARHGAP1, ARHGAP10, ARHGAP17, ARHGAP18, ARHGAP26, ARHGAP31, ARHGAP40, ARHGAP44, ARHGDIA, ARHGEF11, ARHGEF2, ARID1B,
ARIH1, ARIH2, ARL2BP, ARL3, ARL8A, ARPC2, ARPC3, ARPC5L, ARRB1, ARRB2, ARRDC3, ASAH1, ASPRV1, ATF1, ATF3, ATF6B, ATF7, ATG7, ATOSB, ATOX1, ATP10B, ATP13A3, ATP1A1, ATP5F1B, ATP5MC2,
ATP5MC3, ATP5MG, ATP5MGL, ATP5PD, ATP6V0D1, ATP6V0E1, ATP6V1A, ATP6V1B2, ATP6V1C1, ATP6V1C2, ATP6V1F, ATP6V1G1, ATP9B, ATPAF1, ATXN2L, ATXN7, AUP1, B2M, B4GALT5, BACH1, BAG3, BAG6, BAK1, BANF1, BAP1,
BASP1, BCAT1, BCL10, BCL2L14, BCL6, BCL7B, BCL9, BCR, BHLHE40, BICD2, BICDL1, BIN1, BIN3, BLTP2, BLTP3B, BNIP2, BNIP3, BOLA2, BOLA2B, BPGM, BRD3, BRI3, BRPF3, BSG, BTG1,
BTG3, BUB3, BUD13, BZW1, C1D, C1QBP, C2CD5, C3, CA2, CAB39, CAD, CALB1, CALM3, CAMTA2, CAND1, CAP1, CAPG, CAPN1, CAPN2, CAPNS1, CAPRIN1, CAPSL, CAPZA1, CAPZA2, CAPZB,
CASC3, CASP7, CASP8, CAST, CAT, CBL, CBX5, CC2D1B, CCAR2, CCDC159, CCDC17, CCDC25, CCDC68, CCDC69, CCDC88A, CCDC93, CCDC97, CCL2, CCL22, CCND3, CCNDBP1, CCNH, CCNJL, CCT4, CCT5,
CCT8, CCZ1, CCZ1B, CD14, CD24, CD44, CD52, CD55, CD59, CD63, CD68, CD74, CD81, CDA, CDC123, CDC37, CDC42, CDC42SE1, CDC5L, CDCA7L, CDK16, CDK2, CDK2AP2, CEACAM21, CELF1,
CELF2, CENATAC, CEP20, CEP68, CEP85, CERS2, CFDP1, CFL1, CFLAR, CGGBP1, CHAMP1, CHCHD6, CHFR, CHIC2, CHM, CHMP4B, CHMP4BP1, CHMP7, CHST15, CHURC1-FNTB, CIAO1, CIAO2B, CIB1, CIRBP, CIRSR,
CIZ1, CKMT1A, CKMT1B, CLCNKA, CLCNKB, CLDN15, CLDN7, CLIC1, CLINT1, CLK3, CLPX, CLTA, CMIP, CMTM1, CMTM7, CNDP2, CNIH4, CNKSR1, CNN2, CNOT6, CNOT8, COA4, COG5, COG8, COPA,
COPE, COPS7A, CORO1B, CORO1C, CORO7, COTL1, COX14, COX4I1, COX5A, COX6B1, COX6C, CPM, CPNE3, CPPED1, CPSF4, CREB3L2, CREB5, CREG1, CREM, CRISP3, CRLF3, CRTC2, CRTC3, CRYAB, CS,
CSNK1A1, CSNK1D, CSNK1E, CSNK1G2, CSRP1, CST3, CSTB, CTDNEP1, CTDSP2, CTH, CTNNA1, CTNNB1, CTNND1, CTSA, CTSB, CTTN, CUL1, CXCL16, CYB5B, CYBA, CYC1, CYLD, CYP2S1, CYRIB, CYTH1,
DAAM2, DAB2, DAB2IP, DALRD3, DAP, DAPK1, DAXX, DAZAP2, DBN1, DBNL, DCAF1, DCAF11, DCAF12, DCAF8, DCP2, DCTN1, DCTN2, DCXR, DDB1, DDX17, DDX19A, DDX21, DDX23, DDX39B, DDX41,
DDX5, DDX56, DENND3, DENND4A, DENND5A, DESI1, DGKZ, DHCR24, DHDDS, DHPS, DHRS3, DHRS4, DHRS4L1, DHRS4L2, DHRS7, DHRS9, DHX15, DHX35, DIABLO, DIAPH1, DIAPH2, DIDO1, DIP2B, DIP2C, DLC1,
DLG3, DLST, DMAC2, DNAAF10, DNAJA1, DNAJA2, DNAJB1, DNAJC25, DNAJC25-GNG10, DNAJC7, DNM2, DOCK1, DOCK11, DOCK5, DOCK8, DOK4, DPF2, DPP3, DPY19L4, DPYSL2, DRAM1, DTNBP1, DTX2, DUSP16, DUSP23,
DUSP4, DUSP6, DUSP7, DVL3, DYNC1LI1, DYNLL2, DYNLRB1, E2F4, EAPP, ECM1, ECSIT, EDEM2, EDF1, EEF2, EEIG2, EFTUD2, EHD2, EHD3, EHD4, EHF, EHMT1, EI24, EIF1, EIF1AD, EIF2B5,
EIF2S3, EIF2S3B, EIF3C, EIF3CL, EIF3D, EIF3F, EIF3K, EIF4A1, EIF4A3, EIF4B, EIF4G1, EIF4G2, EIF4H, EIF5A, EIF5AL1, EIF6, ELAPOR1, ELF2, ELF3, ELF4, ELL2, ELMO2, ELOA, ELOB, ELOVL4,
ELOVL5, ELP5, EMC2, EMD, EMP1, EMP3, ENO1, ENSA, EPAS1, EPB41L1, EPB41L3, EPHX3, EPN1, EPS15, ERBB3, ERF, ERGIC1, ERH, ERICH1, ERLEC1, ERO1A, ETF1, ETHE1, ETS2, ETV5,
ETV6, EVL, EWSR1, EXOC3, EXOC5, EXOC7, EXOSC1, EXOSC2, EXOSC5, F11R, FABP4, FAF1, FAM117A, FAM162A, FAM193A, FAM20B, FAM53C, FAM89B, FANCC, FAR1, FAXDC2, FBH1, FBLIM1, FBXL5, FBXO10,
FBXO25, FBXO32, FBXO34, FBXO7, FBXW11, FBXW5, FCER1G, FCGR2A, FDFT1, FEM1A, FGD4, FGFRL1, FIBP, FIG4, FKBP15, FKBP4, FKBP5, FKBP8, FLCN, FLII, FLNA, FLOT1, FLOT2, FMN1, FMNL2,
FNDC3A, FNDC3B, FNTB, FOS, FOSL2, FOXJ2, FOXK1, FTL, FTSJ3, FUBP1, G0S2, G3BP1, GABARAP, GABARAPL1, GABARAPL3, GABRP, GAMT, GAPDH, GAREM1, GAS7, GATAD2A, GATAD2B, GBF1, GBP1, GBP2,
GBP3, GDAP2, GDI1, GET3, GIT2, GLIPR2, GLMP, GLRX, GLRX3, GLUL, GM2A, GMFG, GMPR2, GNA11, GNA13, GNAS, GNAT1, GNB1, GNB2, GNG5, GNG5B, GNPTAB, GNS, GORASP1, GPATCH2,
GPD1L, GPI, GPRIN3, GPS1, GPS2, GPX1, GRAMD2A, GRAMD2B, GRB2, GRHL1, GRINA, GRK3, GRN, GSAP, GSG1, GSN, GSPT1, GSTO1, GSTP1, GTF3C5, GTF3C6, GYG1, H2AC4, H2AC7, H2AC8,
H2BC5, H3-3A, H3-5, HABP4, HADHB, HAPSTR1, HARS1, HAUS4, HBP1, HCCS, HCFC1, HDLBP, HECTD3, HECTD4, HEXA, HEXB, HEXIM1, HGS, HIBCH, HIF1A, HIKESHI, HIP1, HIPK1, HIRIP3, HIVEP1,
HIVEP3, HK1, HK2, HLA-DRA, HLA-DRB1, HLA-DRB3, HLA-DRB4, HLA-DRB5, HMBOX1, HMOX1, HMOX2, HNRNPA2B1, HNRNPAB, HNRNPC, HNRNPCL1, HNRNPCL2, HNRNPCL4, HNRNPDL, HNRNPF, HNRNPK, HNRNPL, HNRNPU, HOOK2, HOPX, HPS5,
HS2ST1, HSD17B4, HSPA1A, HSPA5, HSPA8, HSPA9, HTT, HYCC2, HYOU1, ICAM1, ICAM4, ICMT, IDH1, IDS, IFI30, IFNGR2, IFT57, IL18BP, IL1A, IL1R1, IL1R2, IL1RN, ILF3, ILK, ILKAP,
INPP5A, INPP5B, INSIG2, INTS3, INTS7, IPMK, IPO13, IQGAP1, IQSEC1, IRAG2, IRF1, IRF2, IRF2BPL, IRF3, IRF9, ISCA2, ISG20, IST1, ITCH, ITFG2, ITGB1BP1, ITM2B, ITPK1, IVNS1ABP, JAK1,
JARID2, JMJD6, JOSD1, JPT1, JTB, KANSL1, KAT14, KAT2A, KAT5, KAT7, KBTBD2, KCMF1, KCNAB3, KCTD10, KCTD2, KCTD21, KCTD3, KDM1A, KDM2A, KDM3B, KDM4A, KDM4B, KDM5B, KDM6B, KDM7A,
KIAA0930, KIAA1191, KIAA2013, KIF13A, KIF13B, KIF3A, KLF10, KLF13, KLF3, KLF6, KLHDC3, KLHL2, KPNA4, KPNA6, KRT13, KRT15, KRT19, KRT23, KRT4, KRT7, KRTCAP2, KXD1, LAMP1, LAMTOR1, LAMTOR2,
LAMTOR3, LAMTOR4, LARP4B, LAS1L, LASP1, LCN2, LCP1, LDAH, LDB1, LDHA, LENG8, LETMD1, LGALS1, LGALS3, LGALS8, LGMN, LIMS1, LITAF, LLPH, LMNA, LMNB1, LMO2, LNX1, LPIN2, LRCH4,
LRRC58, LRRC59, LRRFIP1, LRRFIP2, LSM10, LSM12, LSM2, LSP1, LST1, LTA4H, LXN, LYN, LYPLA1, LYPLA2, LYZ, MAD2L2, MAEA, MAF1, MAFF, MAL, MAL2, MALL, MAML1, MAOA, MAP1LC3B,
MAP1LC3B2, MAP2K1, MAP3K2, MAP3K20, MAP3K7, MAPK14, MAPK1IP1L, MAPKAPK2, MAPKAPK3, MAPKAPK5, MAPRE1, MAPRE2, MARCKS, MARK2, MAT2A, MAT2B, MBD1, MBD3, MBNL1, MCFD2, MCL1, MCU, MDH2, MDM2, MEA1,
MECP2, MED1, MED13L, MED19, MED29, MED7, MEF2D, MEN1, MEPCE, METTL21A, MEX3C, MGAT4B, MICOS13, MID1IP1, MINK1, MKLN1, MLEC, MLLT1, MLPH, MLX, MNDA, MOB3A, MON1A, MON1B, MORF4L1,
MORF4L2, MOSPD2, MPI, MPP1, MPZL1, MRFAP1, MRFAP1L1, MRGBP, MRPL15, MRPL16, MRPL22, MRPL24, MRPL37, MRPL4, MRPL41, MRPL55, MRPS25, MRPS27, MRTFA, MRTFB, MSI2, MSN, MSTO1, MT-ATP6, MT-ATP8,
MT-CO1, MT-CO2, MT-CO3, MT-CYB, MT-ND1, MT-ND2, MT-ND3, MT-ND4, MT-ND4L, MT-ND5, MT-ND6, MT3, MTA1, MTCH1, MTCH2, MTFR1L, MTHFD2, MTHFR, MTPN, MTSS1, MUC1, MUC15, MXD1, MYD88, MYH9,
MYL12A, MYL12B, MYO1C, MYO1E, MYO5A, MYO5B, MYO9B, MYOF, N4BP1, NAA10, NAA11, NAA50, NACA, NAGK, NBN, NBR1, NCBP1, NCOA4, NCOA6, NDFIP1, NDRG1, NDUFA10, NDUFA11, NDUFA2, NDUFA3,
NDUFAF3, NDUFB11, NDUFB8, NDUFB9, NDUFS1, NDUFS2, NDUFS5, NDUFS8, NEDD9, NEK6, NEO1, NF2, NFIL3, NFIX, NFKB1, NFKBIA, NFRKB, NFS1, NFYA, NGDN, NHERF2, NHP2, NIF3L1, NIN, NINJ1,
NINJ2, NIP7, NIPAL3, NKIRAS2, NKRF, NME1-NME2, NME2, NME2P1, NOAZFP, NPC1, NPLOC4, NPTN, NR1D2, NR1H2, NR2C2, NR2F2, NR4A1, NR4A2, NRBF2, NRBP1, NRDC, NSF, NSFL1C, NSMCE1, NT5DC2,
NTAN1, NUBP1, NUDC, NUDT1, NUMA1, NUMB, NUP153, NUP98, OAZ1, OCRL, ODC1, OGDH, OGFRL1, OSBPL11, OSBPL2, OSBPL8, OSBPL9, OSER1, OSGEP, OSGIN2, OSTF1, OTUD6B, OXSR1, P2RX4, P4HA1,
P4HB, PACSIN2, PAFAH1B2, PAK1, PAK4, PAM, PAN2, PAPOLA, PARP12, PARP14, PARP3, PARP6, PATL1, PAX9, PCBP1, PCNT, PCNX4, PDCD10, PDGFRA, PDIA3, PDLIM5, PDRG1, PDSS1, PEA15, PEAK1,
PEDS1, PEDS1-UBE2V1, PEF1, PEG10, PEPD, PER1, PER2, PET100, PEX1, PFDN2, PFKFB2, PFKP, PFN1, PGAM1, PGAM4, PGAP6, PGD, PGK1, PGLS, PGM1, PGM2, PGS1, PHACTR1, PHB2, PHC2,
PHF12, PHF21A, PHKG2, PI4K2A, PIGT, PIK3AP1, PIK3CB, PIK3R1, PIP4K2A, PITPNA, PKIB, PLAC8, PLAGL2, PLAUR, PLD3, PLEKHA3, PLEKHB2, PLEKHM2, PLIN2, PLK2, PLPBP, PLXDC2, PMPCB, POLDIP2, POLDIP3,
POLE4, POLR2A, POLR2B, POLR2E, POLR2G, POLR2I, POP5, PPARG, PPFIBP2, PPIA, PPM1B, PPM1G, PPME1, PPP1CA, PPP1R10, PPP1R11, PPP1R18, PPP1R2, PPP1R2B, PPP1R2P1, PPP1R8, PPP1R9B, PPP2CB, PPP2R1A, PPP4C,
PPP5C, PPT1, PQBP1, PRAG1, PRCP, PRDX1, PRDX3, PRDX6, PREB, PRELID1, PRELID3B, PRKAB1, PRKACA, PRKAR1A, PRKAR2A, PRKAR2B, PRKD3, PRKX, PRKY, PROSER1, PRPF19, PRPF8, PRR13, PRR14L, PRRC2A,
PRRC2B, PRXL2A, PSAP, PSKH1, PSMA6, PSMA7, PSMB2, PSMB3, PSMC3, PSMC6, PSMD10, PSMD11, PSMD2, PSMD3, PSMD4, PSMD5, PSMD7, PSME2, PSME3, PSMF1, PSMG1, PSMG2, PSMG3, PTBP3, PTCD1,
PTEN, PTGR1, PTGR3, PTK2B, PTMA, PTP4A2, PTPN1, PTPN13, PTPN6, PTPRA, PTPRH, PTPRJ, PXK, PXN, PYCARD, PYHIN1, QARS1, QRICH1, R3HDM4, RAB10, RAB11FIP4, RAB11FIP5, RAB1A, RAB3A, RAB7A,
RAB8A, RABEPK, RABL6, RAC1, RACK1, RAD23A, RALA, RALB, RALBP1, RALGDS, RAMAC, RAMACL, RAN, RANBP1, RANBP9, RAP1A, RAP1GDS1, RAPGEF1, RAPGEF2, RAPGEF5, RARA, RARRES1, RASA2, RASSF4, RBL2,
RBM10, RBM22, RBM34, RBM6, RBMS1, RBMS3, RBPJ, RC3H1, RCAN1, RCC2, RCN1, RDH5, REL, REPIN1, RFK, RGCC, RGL2, RHBDD2, RHNO1, RHOA, RHOF, RHOG, RILPL2, RIN2, RIPK1,
RIPOR1, RLF, RMDN3, RNASE6, RNASEK, RND3, RNF10, RNF103, RNF114, RNF139, RNF141, RNF144A, RNF146, RNF187, RNF2, RNF34, RNF4, RNF44, RNF7, RNF8, RNPEPL1, ROGDI, RORA, RPA1, RPL13,
RPL18, RPL18A, RPL8, RPLP2, RPN1, RPRD2, RPS15, RPS26, RPS26P11, RPS28, RPS5, RPS6KA1, RPS6KA3, RPS6KB1, RPS6KB2, RRAGA, RRAGC, RRAGD, RRBP1, RREB1, RRM1, RTN4, RUFY1, RXRA, S100A11,
S100A16, S100A2, SAMHD1, SAP18, SARS1, SART1, SAT1, SAV1, SBF2, SBNO1, SBNO2, SCAMP2, SCNN1B, SCYL3, SDC2, SDCBP, SDCBP2, SDE2, SDHA, SDHAF2, SDHB, SDHC, SEC14L1, SEC16A, SEC23B,
SEC24A, SEC24C, SEC31A, SECISBP2L, SELENBP1, SELENOP, SEMA7A, SEPHS1, SEPTIN11, SEPTIN2, SEPTIN9, SERP1, SERPINA1, SERPINB1, SERTAD2, SERTAD3, SETD1A, SETDB2, SETX, SF1, SF3A1, SF3A3, SF3B2, SF3B5, SFT2D2,
SGK1, SGTA, SH3BGRL, SH3BGRL3, SH3BP2, SH3BP5, SH3KBP1, SHC1, SHISA5, SHKBP1, SHROOM3, SIK2, SINHCAF, SIRT2, SLA, SLC16A9, SLC25A11, SLC25A3, SLC25A39, SLC25A43, SLC25A46, SLC25A47, SLC26A9, SLC29A3, SLC35A4,
SLC35B3, SLC35F5, SLC38A1, SLC39A9, SLC43A3, SLC44A3, SLC4A1AP, SLC71A1, SLC7A7, SLC8A1, SLCO2A1, SMAD2, SMAP1, SMAP2, SMARCA4, SMARCB1, SMARCD1, SMIM14, SMIM20, SMIM3, SMNDC1, SMPD4, SMS, SMYD2, SNAP23,
SND1, SNRPD1, SNRPN, SNTB2, SNU13, SNURF, SNX1, SNX11, SNX17, SNX18, SNX19, SNX25, SNX27, SNX29, SNX29P2, SNX3, SNX9, SOCS3, SOD2, SORBS3, SOX13, SP100, SP110, SPAG9, SPART,
SPIN1, SPINK7, SPINT1, SPINT2, SPOP, SPP1, SPRED2, SPRR1A, SPRR2A, SPRR2B, SPRR2D, SPRR2E, SPRR2F, SPRR2G, SPRYD3, SPSB1, SPTLC2, SQOR, SQSTM1, SRA1, SRCAP, SRGAP2, SRGN, SRI, SRP68,
SRPRA, SRRM1, SRRT, SRXN1, SS18, SSH3, ST13, ST13P4, ST13P5, ST6GAL1, STARD7, STAT2, STAT3, STAT6, STK25, STK35, STK38, STK4, STK40, STRADA, STRN4, STUB1, STX5, STXBP2, SUCLA2,
SULT1A1, SULT1A2, SULT1A3, SULT1A4, SUPT20H, SUPT4H1, SUPT6H, SVBP, SYMPK, TACC1, TACSTD2, TADA2A, TAF10, TAF8, TAF9, TAF9B, TAGLN2, TALDO1, TAPBP, TATDN2, TAX1BP3, TBC1D14, TBC1D20, TBC1D22A, TBC1D23,
TBC1D24, TBC1D25, TBC1D5, TBC1D9, TBCE, TBL1XR1, TCEAL9, TCF25, TCF4, TCN2, TDP2, TENT5A, TET3, TEX2, TEX261, TEX55, TFAP2B, TFCP2L1, TGFBR2, TGIF2, TGS1, THAP4, THAP7, THRA, THRAP3,
THYN1, TIAL1, TIMCC, TIMM23, TIMM23B, TIMMDC1, TINAGL1, TIPARP, TKT, TLE2, TLE3, TLN1, TM7SF3, TM9SF1, TMBIM1, TMCO6, TMED3, TMEM11, TMEM125, TMEM164, TMEM176B, TMEM183A, TMEM183BP, TMEM184B, TMEM214,
TMEM219, TMEM53, TMEM59, TMEM63B, TMPRSS11F, TMPRSS2, TNF, TNFAIP1, TNFRSF12A, TNFRSF21, TNIP1, TNIP2, TNPO3, TNRC6B, TNS1, TNS3, TOB1, TOMM22, TOMM7, TOX, TP53, TP53BP1, TPCN1, TPD52, TPD52L2,
TPM3, TPP1, TPRA1, TPRG1L, TPT1, TPT1P8, TPTEP2-CSNK1E, TRAK1, TRAM1, TRAPPC3, TRAPPC4, TRAPPC5, TREX1, TRIB1, TRIM14, TRIM25, TRIM27, TRIM28, TRIM8, TRIO, TRIR, TRMT112, TSC2, TSC22D1, TSC22D3,
TSG101, TSLIG3C, TSPAN14, TSPO, TSR2, TTC39B, TTC7A, TTI2, TTLL3, TTYH3, TUBA1B, TUBA1C, TUBB, TUBB2B, TUFT1, TUSC2, TWF2, TXNIP, TXNL4A, TXNRD1, TYROBP, UAP1, UBA1, UBAP1, UBAP2,
UBB, UBE2E2, UBE2G2, UBE2H, UBE2I, UBE2J1, UBE2L3, UBE2L5, UBE2N, UBE2NL, UBE2R2, UBE4A, UBXN1, UCP2, UGCG, UGT1A1, UHMK1, UNC13B, UPP1, UPRT, UQCRB, UQCRC1, UQCRFS1, UQCRFS1P1, UROD,
USB1, USF2, USP36, USP39, USP4, USP46, UTP4, VAC14, VAMP8, VASH1, VAT1, VCP, VCPIP1, VDAC2, VGLL4, VIM, VPS11, VPS16, VPS25, VPS26A, VPS26B, VPS26C, VPS29, VPS33A, VPS35L,
VPS37B, VPS39, VPS53, VPS8, VSIR, VWA5A, WAPL, WASHC2A, WASHC2C, WASHC5, WBP2, WDR1, WDR26, WDR43, WDTC1, WSB2, WTAP, WWP2, XBP1, XPC, XPNPEP1, XPNPEP3, XPO6, XRCC1, XRCC5,
XRCC6, YAP1, YBX1, YEATS2, YIF1A, YIPF2, YIPF3, YIPF6, YJEFN3, YPEL3, YTHDF3, YWHAB, YWHAG, YWHAH, YWHAZ, ZBTB38, ZBTB7B, ZC3H12C, ZC3H7A, ZCCHC2, ZDHHC3, ZDHHC9, ZFAND2B, ZFAND3, ZFAND5,
ZFHX3, ZFP36, ZFP36L1, ZFYVE19, ZFYVE26, ZKSCAN1, ZMIZ2, ZMYM3, ZMYND8, ZNF117, ZNF207, ZNF286A, ZNF286B, ZNF3, ZNF384, ZNF394, ZNF462, ZNF490, ZNF595, ZNF609, ZNF618, ZNF623, ZNF704, ZNF708, ZNF716,
ZNF718, ZNF726, ZNF728, ZNF732, ZNF76, ZNF90, ZNFX1, ZNHIT3, ZRANB1, ZYX

Study: PMC9675452
